Organism: Homo sapiens
Source: Harmonizome dataset GeneRIF Biological Term Annotations
Set type: biological term
Association: gene-biological term associations from literature-supported statements describing functions of genes
Measurement: association by literature curation

Genes (12):
- DYNC2H1 (dynein cytoplasmic 2 heavy chain 1)
- NEK1 (NIMA related kinase 1)
- NR3C1 (nuclear receptor subfamily 3 group C member 1)
- RN7SL1 (RNA component of signal recognition particle 7SL1)
- SRP19 (signal recognition particle 19)
- SRP54 (signal recognition particle 54)
- SRP68 (signal recognition particle 68)
- SRP72 (signal recognition particle 72)
- STAT3 (signal transducer and activator of transcription 3)
- UCN (urocortin)
- UCN2 (urocortin 2)
- UCN3 (urocortin 3)

Set: srp
A ribonucleoprotein particle of 325 kDa composed of a 7S (300 nucleotide) RNA molecule and a complex of six different polypeptides. This binds both to the N-terminal signal peptide for proteins destined for the endoplasmic reticulum as they emerge from the large ribosomal subunit and also to the ribosome. This binding arrests further translation thereby preventing the proteins from being released into the cytosol. The SRP-ribosome complex then diffuses to the endoplasmic reticulum where it is bound to the signal recognition particle receptor, which allows resumption of protein synthesis and facilitates the passage of the growing polypeptide chain through the translocon. Through a process involving GTP hydrolysis, the SRP-SRP receptor complex dissociates and SRP returns to the cytosol. Of the six polypeptides of SRP the 54 kDa subunit (SRP54) is the central player. It contains an N-terminal GTPase domain and a C-terminal domain that binds directly to the signal peptide and the SRP RNA. Examples of this component are found in Mus musculus, Saccharomyces cerevisiae and Arabidopsis thaliana. (Gene Ontology, GO_0005786)
